Organism: Homo sapiens
Source: Harmonizome dataset GeneRIF Biological Term Annotations
Set type: biological term
Association: gene-biological term associations from literature-supported statements describing functions of genes
Measurement: association by literature curation

Genes (86):
ACTN1, ANKRD26, ATP2B4, AURKB, BACH1, BIRC5, CASP3, CD209, CD226, CD34, CD40LG, CDKN2D, CFH, COL1A1, CR1, CXCL12, CXCR4, DKK3, DLK1, DNM3, F2, F5, FCGR2A, FGF2, FKBP5,
FLI1, FOSB, FYN, GATA1, GATA2, GP1BB, GP9, GRAP2, HYAL2, IFNAR1, IFNG, ITGA1, ITGA2, ITGA4, ITGA5, ITGAL, ITGB3, JAK2, LAIR1, LEP, LMO2, LOX, LYN, MECOM, MMP9,
MPL, MRTFA, MYH9, NFATC1, NFKB1, PDGFB, PELO, PLAU, PRKACG, PRKCQ, PSTPIP2, RAP1GDS1, RBP4, RETN, RGS16, RHOA, RPS6KB1, RUNX1, S1PR4, SEMA7A, SERPINE1, SLC6A3, SLC6A4, STMN1, TAL1,
TBXA2R, TGFB1, THPO, TNFRSF11B, TNFSF10, TNFSF11, TNFSF18, VEGFA, VWF, YARS1, ZFPM1

Set: megakaryocytes
